Organism: Homo sapiens
Source: DisGeNET, all sources
Class: Disease or Syndrome

Score below 0.1, mostly text-mined (9):
HLA-DRB1, RBM45, CD28, HLA-C, HLA-DQA1, ITGAM, ITGB2, CX3CL1, SELL

Disease: Rheumatoid Vasculitis
UMLS: C0240903
